# cfa-miR-338

Organism: Canis lupus familiaris
Source: miRDB v6.0
Method: targets predicted by MirTarget, scored from 50 to 100; a score above 80 is most likely real

Predicted targets, score 80 to 90 (39):
NRP1, KCND2, CCNT2, MTUS1, TOMM70, PLD5, CLASP2, PIP5KL1, SRGAP3, NTPCR, FBXO45, USP7, BRCC3, PAQR9, PVALB, ADGRA2, DCAF12, ZBTB10, NNT, CNBP, NEK11, SUSD6, STAT4, NLRC5, SLC2A10,
TBC1D15, LRRC15, WNK4, FGG, ADAM22, SLC35F5, CCN3, ZBTB18, ACTR5, ETS1, ARFGEF2, NWD2, BDH2, KIAA1210

Predicted targets, score 90 to 100 (14):
- ATP2B1 (ATPase plasma membrane Ca2+ transporting 1)
- CAPS2 (calcyphosine 2)
- CELSR2 (cadherin EGF LAG seven-pass G-type receptor 2)
- CHL1 (cell adhesion molecule L1 like)
- COPS4 (COP9 signalosome subunit 4)
- DGKB (diacylglycerol kinase beta)
- HERPUD2 (HERPUD family member 2)
- LARP4 (La ribonucleoprotein 4)
- RNF212B (ring finger protein 212B)
- SERINC5 (serine incorporator 5)
- STARD13 (StAR related lipid transfer domain containing 13)
- TAF1 (TATA-box binding protein associated factor 1)
- YRDC (yrdC N6-threonylcarbamoyltransferase domain containing)
- ZBTB43 (zinc finger and BTB domain containing 43)

Transcript models since retired from RefSeq, score 80 or more (91):
- XM_005619069
- XM_005619070
- XM_005619071
- XM_005619569
- XM_005620597
- XM_005625316
- XM_005625638
- XM_005625910
- XM_005626526
- XM_005628465
- XM_005628466
- XM_005628821
- XM_005628822
- XM_005629780
- XM_005630992
- XM_005630993
- XM_005631991
- XM_005632022
- XM_005632023
- XM_005632025
- XM_005632216
- XM_005632972
- XM_005633766
- XM_005634187
- XM_005634188
- XM_005634190
- XM_005634191
- XM_005634192
- XM_005634193
- XM_005634194
- XM_005634195
- XM_005634288
- XM_005635136
- XM_005635472
- XM_005638136
- XM_005638137
- XM_005639373
- XM_005639890
- XM_005640466
- XM_005640468
- XM_005642048
- XM_014106612
- XM_014106613
- XM_014106614
- XM_014107367
- XM_014109231
- XM_014109232
- XM_014109233
- XM_014109337
- XM_014110125
- XM_014110162
- XM_014111987
- XM_014111988
- XM_014111989
- XM_014111991
- XM_014111992
- XM_014111993
- XM_014112248
- XM_014112740
- XM_014112741
- XM_014113291
- XM_014116007
- XM_014117032
- XM_014117033
- XM_014117034
- XM_014117234
- XM_014117235
- XM_014117236
- XM_014117237
- XM_014117238
- XM_014117240
- XM_014117767
- XM_014117768
- XM_014120134
- XM_014120244
- XM_014120800
- XM_014121460
- XM_014121521
- XM_014121672
- XM_014121673
- XM_014121674
- XM_014121675
- XM_014122827
- XM_533013
- XM_536397
- XM_536481
- XM_538509
- XM_540396
- XM_547497
- XM_547874
- XM_863466
